# cell-cell signaling involved in cardiac conduction

Organism: Homo sapiens
Source: miEAA, miRPathDB GO Biological process mature

microRNAs (1):
hsa-miR-133a-3p
